# mir-208

Organism: Homo sapiens
Source: miEAA, miRBase Family precursor

microRNAs (2):
hsa-mir-208a, hsa-mir-208b
